Organism: Bos taurus
Source: Gene Ontology annotations
Aspect: molecular function
Evidence codes: IBA biological aspect of ancestor; IEA electronic annotation

Genes annotated directly (2):
- STEAP3 (STEAP3 metalloreductase): enables, IBA; IEA
- STEAP4 (STEAP4 metalloreductase): enables, IBA; IEA

GO term: ferric-chelate reductase (NADPH) activity
Catalysis of the reaction: 2 a Fe(II)-siderophore + NADP+ + H+ = 2 a Fe(III)-siderophore + NADPH.
Identifier: GO:0052851
Synonyms: ferric reductase, NADPH-dependent activity
Parent terms: is a ferric-chelate reductase activity
